Organism: Mus musculus
Source: miEAA, miRTarBase mature

microRNAs (2):
- mmu-miR-7b-5p
- mmu-miR-149-5p

microRNA set: Csdc2
